# uterine cancer cell

Organism: Homo sapiens
Source: TISSUES (Jensen lab), knowledge channel; confidence from 1 to 5
Aspect: BrendaTissueOBO

Genes annotated directly: confidence 4, UniProtKB-RC (92):
ACTBL2, AHNAK2, CCDC9B, CDCA2, CES2, CHAF1A, COL28A1, COX15, CRISPLD1, CTC1, DCAF5, DDX21, DNAJA4, EBAG9, EIF4G1, EXOSC2, FAR1, FBLIM1, FKBP10, FLNB, FN1, HAUS3, HAX1, HELLS, IGF2BP3,
IKZF5, KCTD10, KRT80, LZTFL1, MIB1, MICALL1, MPZL2, MT-CO2, MT-CO3, MUC21, NCOR2, NDUFAF7, NEMP1, NUP54, OXA1L, PCGF5, PHF8, PI15, PMS2, PPIP5K1, PSMB5, PSPH, RAB13, RABEPK, RBM48,
RNF114, RPGRIP1L, RTL10, SF3A3, SIKE1, SLBP, SLC12A8, SLC35B3, SLC36A1, SLC41A1, SLC46A3, SRSF5, STARD8, STEAP3, SUGP2, THEMIS2, TIPARP, TMCC1, TMEM135, TMEM192, TMEM63B, TMTC3, TMTC4, TNFRSF14, TRUB1,
TSHZ3, TUT7, UBE3B, ULBP2, URGCP, UTP25, VPS39, WDR44, WIPF1, YWHAG, ZBTB33, ZFYVE26, ZMYM2, ZNF324B, ZNF550, ZNF664, ZNF772

Identifier: BTO:0000257
Child terms with annotated genes: uterine adenocarcinoma cell (46); uterine leiomyoma cell (2); uterine endometrial cancer cell (44)
